Disease: xeroderma pigmentosum
Species: Homo sapiens
Database: Rat Genome Database disease ontology annotations
Description: A syndrome that is characterized by a deficiency in the ability to repair ultraviolet damage that has material basis in autosomal recessive inheritance of DNA repair.
Identifier: DOID:0050427
Synonyms: Kaposi's disease; Kaposi disease
Parent terms: is a autosomal recessive disease; is a pre-malignant neoplasm; is a pigmentation disease; is a syndrome; is a photosensitivity disease; is a Skin Abnormalities; is a Genetic Skin Diseases; is a DNA Repair-Deficiency Disorders
Child terms with annotated genes: XFE progeroid syndrome (2); xeroderma pigmentosum group A (2); xeroderma pigmentosum group C (2); xeroderma pigmentosum group D (1); xeroderma pigmentosum group E (1); xeroderma pigmentosum variant type (1); xeroderma pigmentosum group F (1); xeroderma pigmentosum group G (1); xeroderma pigmentosum group B (1); De Sanctis-Cacchione syndrome (1)
Evidence codes: EXP inferred from experiment; IAGP association of genotype and phenotype; IEA electronic annotation; ISS sequence or structural similarity; TAS traceable author statement

Genes annotated directly (11):
- DDB1 (damage specific DNA binding protein 1): TAS PMID:22824526
- DDB2 (damage specific DNA binding protein 2): IAGP from ClinVar; IAGP from ClinVar PMID:26580448; IAGP from ClinVar PMID:28492532 | susceptibility, IAGP PMID:8798680
- ERCC2 (ERCC excision repair 2, TFIIH core complex helicase subunit): IAGP from ClinVar; IAGP from ClinVar PMID:10447254; IAGP from ClinVar PMID:11285194; 13 more
- ERCC3 (ERCC excision repair 3, TFIIH core complex helicase subunit): IAGP from ClinVar; IAGP from ClinVar PMID:16550608; IAGP from ClinVar PMID:16947863; 4 more
- ERCC4 (ERCC excision repair 4, endonuclease catalytic subunit): IAGP from ClinVar; IAGP from ClinVar PMID:20221251; IAGP from ClinVar PMID:25741868; 6 more
- ERCC5 (ERCC excision repair 5, endonuclease): TAS PMID:22824526
- POLH (DNA polymerase eta): EXP from CTD PMID:22745795; IAGP from ClinVar; IAGP from ClinVar PMID:10398605; 2 more
- TERF2 (telomeric repeat binding factor 2): ISS from MouseDO
- TP53 (tumor protein p53): IEA from GAD PMID:15118671
- XPA (XPA, DNA damage recognition and repair factor): EXP from CTD PMID:24084170; IAGP from ClinVar; IAGP from ClinVar PMID:1372103; 8 more
- XPC (XPC complex subunit, DNA damage recognition and repair factor): EXP from CTD PMID:24084170; IAGP from ClinVar; IAGP from ClinVar PMID:10766188; 8 more

Further genes annotated to more specific terms (2):
ERCC1, ERCC6
